Drugs and their targets in the Therapeutic Target Database (DSigDB)
Organism: Homo sapiens

DCL000386: antagonist of HTR7
CHEMBL20666: inhibitor of HTR7
SB-269970: inhibitor of HTR7
CHEMBL12259: inhibitor of HTR7
AGN-PC-0769SZ: inhibitor of HTR7
CHEMBL234885: inhibitor of HTR7
CHEMBL610515: inhibitor of HTR7
CHEMBL395870: inhibitor of HTR7
AGN-PC-075BTQ: inhibitor of HTR7
AGN-PC-0769SO: inhibitor of HTR7
CHEMBL12624: inhibitor of HTR7
CHEMBL599818: inhibitor of HTR7
p-Hydroxyphenethyl trans-ferulate: inhibitor of HTR7
CHEMBL607584: inhibitor of HTR7
SB258719: inhibitor of HTR7
Disulergine: inhibitor of HTR7
CHEMBL186112: inhibitor of HTR7
CHEMBL95104: inhibitor of HTR7, HTR1A
CHEMBL270176: inhibitor of HTR7, HTR5A, HTR2C
Reveromycin A: inhibitor of IARS
PIPERROLEIN B: inhibitor of ICAM1
Alicaforsen: drug s of ICAM1
Dehydropipernonaline: inhibitor of ICAM1
PIPERNONALINE: inhibitor of ICAM1
Pellitorin: inhibitor of ICAM1
A-286982: inhibitor of ICAM1, ITGB2, ITGAL
GNF-Pf-4478: inhibitor of IDE
Baciguent: inhibitor of IDE; drug s of IDE
CHEMBL1224311: inhibitor of IDO1
2,3-Dichloro-1,4-naphthoquinone: inhibitor of IDO1
CHEMBL1224395: inhibitor of IDO1
CHEMBL571437: inhibitor of IDO1
CHEMBL570066: inhibitor of IDO1
CHEMBL1224394: inhibitor of IDO1
CHEMBL1224313: inhibitor of IDO1
AGN-PC-04UXET: inhibitor of IDO1
CHEMBL569096: inhibitor of IDO1
CHEMBL1224390: inhibitor of IDO1
6258-60-2: inhibitor of IDO1
CHEMBL568767: inhibitor of IDO1
